Organism: Homo sapiens
Source: Enrichr library Tissue Protein Expression from ProteomicsDB
Set type: proteins with high abundance in a cell line or tissue by mass spectrometry
Resource: https://www.proteomicsdb.org/

Genes (301):
ABCC9, ABCG2, ABCG5, ABHD3, ACAP3, ACBD7, ACTL8, ADGRG3, AFTPH, AKAP14, ALG10, ANKRD30A, ANKRD39, ANP32D, ANTKMT, ANXA2R, AP5Z1, ARHGAP10, ARID3B, ARK2N, ARL6IP4, ASF1B, ATF4, ATG2A, ATP6V0A2,
ATP6V0A4, B4GALT3, BLK, BMP10, BOP1, BSCL2, BTK, BTN3A3, BUB1, BUB1B, C16orf96, C9orf163, CABIN1, CABLES1, CALCOCO1, CARMIL2, CASP10, CCDC146, CCDC81, CCDC88B, CCNB2, CCND2, CCNP, CCR1, CD8B,
CDK10, CELSR1, CEP120, CEP76, CHAC2, CHD6, CHEK2, CKAP2, CNOT6, COBL, CRYBB1, CSAG2, CTU1, CXCR5, CXorf65, CYP21A2, CYSLTR2, DACT1, DAPP1, DDX19A, DDX20, DENND4A, DGKH, DHX57, DLGAP1,
DNAH2, DNAH3, DNAH5, DNAJC15, DNASE1, DNASE1L3, DNM3, DORIP1, DUSP22, DZIP1L, EAF1, EFHB, EGR4, ELAVL3, ELOA, EMCN, EVI2B, EYA3, FAM182A, FAM217A, FER1L6-AS2, FGF19, FMNL3, FNIP2, FOXO3,
FRMD4B, FRY, GABARAPL3, GARIN6, GDE1, GHSR, GIMAP8, GLE1, GPAM, GPR179, GSC2, GTSF1, HDC, HEPHL1, HERC1, HOXC13, HPDL, IDO2, IFT52, IGSF6, IKZF1, IL31RA, INSM1, INSM2, IQCJ,
IRF5, IRX3, ITGAD, ITGB7, JHY, JPH3, KCNJ12, KCTD15, KDM2A, KIAA0040, KIF21B, KIF24, KIF26A, KIT, KLF15, KLHL25, KTI12, L3MBTL4, LDLRAP1, LIME1, LONRF2, LRRC8E, LSM14B, MAGEA9, MAGEB5,
MAGEE1, MAP2K5, MAP4K1, MARK4, MBP, MCF2L, MDC1, METTL25B, MLX, MMP11, MOCOS, MPP2, MPV17L2, MRM1, MTMR14, MYO5A, NADK, NANOS1, NFKBIB, NICN1, NINJ1, NKX2-3, NLRP11, NLRP2, NOD2,
NOL7, NUDT6, OPTC, OR10G2, OR1L8, OSR2, PACSIN1, PAPPA, PCDHA9, PCDHGB5, PCP4, PDE11A, PDIA2, PHF21A, PHLPP1, PIAS4, PIGM, PLCB1, PLEKHH1, PNRC1, POLR3E, PRR25, PRR9, PRSS2, PSD,
PSMC3IP, PTF1A, PTPN18, PTPN7, PTTG3P, PVALB, PWP2, RAET1E, RASAL1, RASAL3, RASSF5, RBBP8, RBM38, REPIN1, RFPL2, RIMBP2, RIPOR3, RMI2, RNASEK, RNF113A, RPS6KB2, SARDH, SAXO1, SCAF11, SCN4A,
SEC14L1, SHANK3, SHCBP1, SIGLEC12, SLBP, SLC10A3, SLC19A1, SLC25A37, SLC38A5, SLC43A3, SLC45A3, SLC66A2, SLC6A6, SMAGP, SOST, SOX21, SPATS2, SPG11, SRARP, SS18, ST14, ST3GAL6, SURF2, TAAR9, TBC1D29P,
TDG, TDRD9, THAP11, THEMIS, THEMIS2, TLR8, TM6SF1, TMEM131, TMEM151A, TMEM175, TMPPE, TNFRSF18, TONSL, TOP3A, TRAPPC6A, TRIL, TRIM72, TSEN54, TTC13, TTC17, TTI2, TTLL3, TUT1, UBE2J2, UBTFL6,
UCKL1, VSIG10L, VSX2, WDR35, WDR6, WDR75, WNT10B, WRAP73, WSCD2, WWP2, ZCWPW2, ZFAND2B, ZFAND6, ZKSCAN2, ZMYND19, ZNF195, ZNF404, ZNF483, ZNF528, ZNF536, ZNF552, ZNF581, ZNF597, ZNF646, ZNF69,
ZNF865

Gene set: RPMI-8226 cell
